Organism: Homo sapiens
Source: Enrichr library Rummagene transcription factors
Set type: gene sets mined from supplementary tables of open-access papers
Resource: https://rummagene.com/

Genes (36):
ABLIM1 ACAP1 ACP5 ATP6V0E1 CCR2 CD24 ELF1 FUT4 IL4R IVL KIF20A KIF2A LARP4 LEPROTL1 LRP8 LY9 MFAP3 MNDA MTTP MYD88 NCBP1 NCOR2 PCNX1 PEX13 PICALM
PUDP PYHIN1 RAB31 RAB8B SLC11A1 STAT3 SULF1 TASL TBXA2R TWF1 UBE2G2

Gene list: PMC3858414-NIHMS492171-supplement-1.pdf-22-OVOL1 OVOL1
Study: PMC3858414
